GO term: eukaryotic translation initiation factor 2 complex assembly
Species: Arabidopsis thaliana
Database: Gene Ontology annotations
Description: The aggregation, arrangement and bonding together of a set of components to form an eukaryotic translation initiation factor 2 complex.
Identifier: GO:1905143
Synonyms: eIF-2 assembly; eIF-2 formation; eIF2 assembly; eIF2 formation; eukaryotic translation initiation factor 2 complex formation
Parent terms: is a protein-containing complex assembly
Aspect: biological process
Evidence codes: IBA biological aspect of ancestor

Genes annotated directly (1):
- EDA35 (temperature sensing protein-like protein): involved in, IBA
